HT1080 SOFT TISSUE
Homo sapiens, Enrichr library Cancer Cell Line Encyclopedia

Set type: genes highly expressed in a cancer cell line relative to other lines
Resource: https://portals.broadinstitute.org/ccle/home

Genes (60):
ACTL8, ADGRL4, AGRP, AJAP1, C3orf36, C5orf58, CATSPER1, CCKAR, CFAP58, COL13A1, CTAG2, DHRS2, DRP2, ECSCR, FOXR2, GABRA6, HHIP, HSD11B1, HTR1D, HTR7, ITGA10, JPH4, KCNU1, KIAA1549L, KRT81,
LINC00520, LINC01561, LINC01711, LOC100505491, LOC100652856, LOC503519, LOC613126, LOC646268, LOC646576, MAGEA11, MAGEB2, MPP4, MYH16, NECTIN3-AS1, NOX4, NPFFR2, OR51B2, OR51B4, OR51I1, PASD1, PGF, PHF2P1, PICSAR, PLXNA4, RNF17,
ROBO4, SEMA7A, SLAMF9, SSX1, SSX3, SYCE1, TIE1, TMEM204, TUBA3C, USP26
